Gene set: rectum cancer
Species: Homo sapiens
Database: Harmonizome dataset DISEASES Text-mining Gene-Disease Association Evidence Scores
Description: A colorectal cancer that is located_in the rectum. (Human Disease Ontology, DOID_1993)
Set type: disease
Association: gene-disease associations from automated text-mining of biomedical literature
Measurement: association by text-mining

Genes (107):
APOLD1, ZNF135, RAB1A, KRT20, TRAF3IP3, KRT7, NCKAP1L, PIP, ZXDC, CDX2, TP53, FAM215A, HCRT, CD6, NXN, SAMM50, KRAS, DKKL1, LAPTM5, EVI2B, PGBD1, ANKRD11, TYMS, TYMP, RIN3,
NRAS, DOCK5, EDNRA, DOCK2, HRAS, NMUR2, CA9, HAUS3, SLC45A3, PRAC1, CHRD, EGFR, ACP3, PDPN, ANXA11, CD2BP2, CD53, RPL13A, SHD, ADGRE5, SLC22A3, BMP5, LCP2, PTK2, ADH7,
MACC1, RAET1E, SMUG1, BMP1, SLC5A7, ALDH3A1, MSH2, ALDH2, CEACAM5, CPA6, NBL1, SLC7A5, ITGA2, UPK3A, MLH1, FYB1, ADH1A, NONO, PTPRN2, RPIA, ADH4, KRT14, IL24, WNT10A, CCR4,
PCNA, BAX, NDUFAB1, IKZF3, KRT8, PIK3CA, KLK3, MUC2, GSS, MSH6, HBA1, ERCC2, CYBB, JPT1, WIPF2, VIL1, WEE1, HBA2, TRAF3, REEP5, LGR5, BIRC5, MUC5B, LARS1, BMP6,
CSF3R, B4GALT5, PEBP1, CD34, PTN, SLC2A1, ADH1B
